dl (dorsal)
Drosophila melanogaster, TransmiR v3, ChIP-seq

Level 1: binding at a predicted promoter (98):
dme-bantam, dme-let-7, dme-mir-1, dme-mir-10, dme-mir-100, dme-mir-1003, dme-mir-1005, dme-mir-1006, dme-mir-1010, dme-mir-1012, dme-mir-1013, dme-mir-1015, dme-mir-10404, dme-mir-11, dme-mir-12, dme-mir-124, dme-mir-125, dme-mir-13a, dme-mir-13b-1, dme-mir-13b-2, dme-mir-14, dme-mir-184, dme-mir-2281, dme-mir-2282, dme-mir-2283,
dme-mir-2489, dme-mir-2492, dme-mir-2493, dme-mir-2495, dme-mir-263a, dme-mir-276a, dme-mir-278, dme-mir-281-1, dme-mir-281-2, dme-mir-283, dme-mir-286, dme-mir-287, dme-mir-2a-1, dme-mir-2a-2, dme-mir-2b-1, dme-mir-2b-2, dme-mir-2c, dme-mir-3, dme-mir-303, dme-mir-304, dme-mir-308, dme-mir-309, dme-mir-315, dme-mir-33, dme-mir-375,
dme-mir-4, dme-mir-4910, dme-mir-4918, dme-mir-4940, dme-mir-4941, dme-mir-4943, dme-mir-4944, dme-mir-4946, dme-mir-4949, dme-mir-4951, dme-mir-4953, dme-mir-4956, dme-mir-4957, dme-mir-4960, dme-mir-4962, dme-mir-4964, dme-mir-4968, dme-mir-4971, dme-mir-4972, dme-mir-4973, dme-mir-4978, dme-mir-4981, dme-mir-4985, dme-mir-4987, dme-mir-5,
dme-mir-6-1, dme-mir-6-2, dme-mir-6-3, dme-mir-7, dme-mir-8, dme-mir-92a, dme-mir-92b, dme-mir-9370, dme-mir-9371, dme-mir-9372, dme-mir-9374, dme-mir-9377, dme-mir-9384, dme-mir-9388, dme-mir-965, dme-mir-967, dme-mir-982, dme-mir-993, dme-mir-997, dme-mir-998, dme-mir-9a, dme-mir-iab-4, dme-mir-iab-8
